# Elevated expression in Medullary thymic epithelial cells (cell type)

Organism: Homo sapiens
Source: Human Protein Atlas

Genes (220):
- LRRC2: (cell type enhanced, 79.2 nCPM)
- OTOGL: (cell type enhanced, 196.8 nCPM)
- HOXA2: (cell type enhanced, 4.8 nCPM)
- BTBD18: (cell type enhanced, 12.0 nCPM)
- NELL1: (cell type enhanced, 314.4 nCPM)
- ZNF280B: (cell type enhanced, 12.0 nCPM)
- HAS2: (cell type enhanced, 40.8 nCPM)
- TMSB15C: (cell type enriched, 2.4 nCPM)
- CMTM8: (cell type enhanced, 300.0 nCPM)
- COL17A1: (cell type enhanced, 199.2 nCPM)
- CRYBB2: (cell type enhanced, 4.8 nCPM)
- LAMA3: (cell type enhanced, 343.2 nCPM)
- LPA: (cell type enhanced, 26.4 nCPM)
- MCHR2: (cell type enhanced, 2.4 nCPM)
- NRP1: (cell type enhanced, 410.4 nCPM)
- ARSJ: (cell type enhanced, 79.2 nCPM)
- IL12RB2: (cell type enhanced, 79.2 nCPM)
- SHISA2: (cell type enhanced, 43.2 nCPM)
- POSTN: (cell type enhanced, 412.8 nCPM)
- MFAP2 (microfibril associated protein 2): (cell type enhanced, 2.4 nCPM)
- OTOP1: (cell type enhanced, 2.4 nCPM)
- INSYN2B: (cell type enhanced, 57.6 nCPM)
- EGR1: (cell type enhanced, 1219.3 nCPM)
- FIBIN: (cell type enhanced, 24.0 nCPM)
- SLC6A1: (cell type enhanced, 372.0 nCPM)
- WNT8B: (cell type enhanced, 2.4 nCPM)
- NAP1L2: (cell type enhanced, 16.8 nCPM)
- SPIN2A: (cell type enhanced, 2.4 nCPM)
- TENM2: (cell type enhanced, 684.1 nCPM)
- ENSG00000266953: (cell type enhanced, 2.4 nCPM)
- KCNJ9: (cell type enhanced, 4.8 nCPM)
- FAM124A: (cell type enhanced, 50.4 nCPM)
- TULP2: (cell type enhanced, 108.0 nCPM)
- IQCN: (cell type enhanced, 127.2 nCPM)
- CCDC3: (cell type enhanced, 367.2 nCPM)
- CCDC8: (cell type enhanced, 33.6 nCPM)
- RTL1: (cell type enhanced, 21.6 nCPM)
- TMEM221: (group enriched, 33.6 nCPM)
- STING1: (cell type enhanced, 7.2 nCPM)
- CYYR1: (cell type enhanced, 129.6 nCPM)
- LOXL4: (cell type enhanced, 24.0 nCPM)
- FAM131B: (cell type enhanced, 4.8 nCPM)
- SGCZ: (cell type enhanced, 1324.9 nCPM)
- ENPP1: (cell type enhanced, 110.4 nCPM)
- PLEKHG2: (cell type enhanced, 182.4 nCPM)
- SOAT2: (cell type enhanced, 7.2 nCPM)
- KRT27: (cell type enhanced, 2.4 nCPM)
- ENSG00000280778: (cell type enhanced, 2.4 nCPM)
- FBXO2: (cell type enhanced, 98.4 nCPM)
- TRAV17: (group enriched, 2.4 nCPM)
- FGF22: (cell type enhanced, 4.8 nCPM)
- VWA2: (cell type enhanced, 45.6 nCPM)
- GREP1: (cell type enriched, 28.8 nCPM)
- NGRN: (cell type enhanced, 2.4 nCPM)
- RSPO1: (cell type enhanced, 4.8 nCPM)
- TIMM10B: (cell type enhanced, 2.4 nCPM)
- TMEM204: (cell type enhanced, 74.4 nCPM)
- CRIPTO: (cell type enhanced, 9.6 nCPM)
- GXYLT2 (glucoside xylosyltransferase 2): (cell type enhanced, 120.0 nCPM)
- TMTC1 (transmembrane O-mannosyltransferase targeting cadherins 1): (cell type enhanced, 360.0 nCPM)
- PDE7B: (cell type enhanced, 547.3 nCPM)
- GAS1: (cell type enhanced, 122.4 nCPM)
- LMO3: (cell type enhanced, 412.8 nCPM)
- GALNT15: (cell type enhanced, 165.6 nCPM)
- CYB5R5: (cell type enhanced, 2.4 nCPM)
- ZNF587B: (cell type enhanced, 4.8 nCPM)
- CLN6: (cell type enhanced, 12.0 nCPM)
- FSHR (follicle stimulating hormone receptor): (cell type enhanced, 43.2 nCPM)
- GSTM1: (cell type enhanced, 4.8 nCPM)
- MAB21L2: (cell type enhanced, 4.8 nCPM)
- HIF3A: (cell type enhanced, 242.4 nCPM)
- TNS4: (cell type enhanced, 158.4 nCPM)
- ENOX1: (cell type enhanced, 420.0 nCPM)
- ADAMTS18: (cell type enhanced, 86.4 nCPM)
- ISL1: (cell type enhanced, 43.2 nCPM)
- VWCE: (cell type enhanced, 28.8 nCPM)
- PALLD: (cell type enhanced, 940.9 nCPM)
- EDA2R: (cell type enhanced, 12.0 nCPM)
- CACHD1: (cell type enhanced, 350.4 nCPM)
- ANOS1: (cell type enhanced, 206.4 nCPM)
- SOBP: (cell type enhanced, 316.8 nCPM)
- LRRC3B: (cell type enhanced, 112.8 nCPM)
- ENSG00000290183: (cell type enhanced, 24.0 nCPM)
- KCNAB1 (potassium voltage-gated channel subfamily A regulatory beta subunit 1): (cell type enhanced, 28.8 nCPM)
- ACADL: (cell type enhanced, 86.4 nCPM)
- SLC9A9: (cell type enhanced, 1572.1 nCPM)
- BEND5: (cell type enhanced, 45.6 nCPM)
- AWAT2: (group enriched, 4.8 nCPM)
- IGFL3: (cell type enhanced, 4.8 nCPM)
- LYSET: (cell type enhanced, 2.4 nCPM)
- ASCL1: (cell type enhanced, 64.8 nCPM)
- FAM107A: (cell type enhanced, 192.0 nCPM)
- PAQR8: (cell type enhanced, 2.4 nCPM)
- DMRT2: (cell type enhanced, 45.6 nCPM)
- C6orf141: (cell type enhanced, 36.0 nCPM)
- ACOX2: (cell type enhanced, 38.4 nCPM)
- OCM: (cell type enhanced, 2.4 nCPM)
- PAX1: (cell type enriched, 72.0 nCPM)
- SIK1: (cell type enhanced, 7.2 nCPM)
- DCUN1D3: (cell type enhanced, 2.4 nCPM)
- OR2V2: (cell type enhanced, 2.4 nCPM)
- ANKRD30B: (cell type enhanced, 14.4 nCPM)
- ENSG00000283809: (cell type enhanced, 2.4 nCPM)
- OSMR: (cell type enhanced, 285.6 nCPM)
- GPRASP1: (cell type enhanced, 4.8 nCPM)
- DPP6: (cell type enhanced, 1308.1 nCPM)
- IL33: (cell type enhanced, 127.2 nCPM)
- WFIKKN1 (WAP, follistatin/kazal, immunoglobulin, kunitz and netrin domain containing 1): (cell type enhanced, 9.6 nCPM)
- KRT222: (cell type enhanced, 2.4 nCPM)
- RBMXL1: (cell type enhanced, 4.8 nCPM)
- MATR3 (matrin 3): (cell type enhanced, 4.8 nCPM)
- DCDC2C: (cell type enhanced, 26.4 nCPM)
- ZNF460 (zinc finger protein 460): (cell type enhanced, 48.0 nCPM)
- ZMAT4: (cell type enhanced, 158.4 nCPM)
- NPR3: (cell type enhanced, 64.8 nCPM)
- SIX1: (cell type enhanced, 134.4 nCPM)
- GLI3: (cell type enhanced, 204.0 nCPM)
- BCL11A: (cell type enhanced, 187.2 nCPM)
- NNAT: (cell type enhanced, 175.2 nCPM)
- TUSC3: (cell type enhanced, 451.2 nCPM)
- JCAD: (cell type enhanced, 108.0 nCPM)
- C2CD4C: (cell type enhanced, 2.4 nCPM)
- CNTN4: (cell type enhanced, 1024.9 nCPM)
- MAFIP: (cell type enhanced, 4.8 nCPM)
- COL4A6: (cell type enhanced, 115.2 nCPM)
- KCNJ2 (potassium inwardly rectifying channel subfamily J member 2): (cell type enhanced, 43.2 nCPM)
- PTGDR: (cell type enhanced, 16.8 nCPM)
- UNC5C: (cell type enhanced, 456.0 nCPM)
- PRRG3: (cell type enhanced, 12.0 nCPM)
- ZSCAN26: (cell type enhanced, 2.4 nCPM)
- PEAK3: (cell type enhanced, 9.6 nCPM)
- AFAP1L1: (cell type enhanced, 81.6 nCPM)
- ISM1: (cell type enhanced, 38.4 nCPM)
- LAYN: (cell type enhanced, 31.2 nCPM)
- SLC14A1: (cell type enhanced, 285.6 nCPM)
- AWAT1: (cell type enhanced, 7.2 nCPM)
- FOXN1: (cell type enhanced, 7.2 nCPM)
- EYA4: (cell type enhanced, 523.2 nCPM)
- ENSG00000267740: (cell type enhanced, 4.8 nCPM)
- EIF3CL: (cell type enhanced, 7.2 nCPM)
- GOLGA8H: (cell type enhanced, 2.4 nCPM)
- PAPPA: (cell type enhanced, 127.2 nCPM)
- C2CD4D: (cell type enhanced, 7.2 nCPM)
- AMOTL1: (cell type enhanced, 225.6 nCPM)
- DUSP6: (cell type enhanced, 350.4 nCPM)
- SLC7A3 (solute carrier family 7 member 3): (cell type enhanced, 19.2 nCPM)
- COL8A2: (cell type enhanced, 12.0 nCPM)
- SEMA3E (semaphorin 3E): (cell type enhanced, 148.8 nCPM)
- PCDHB4: (cell type enhanced, 9.6 nCPM)
- DPYS: (group enriched, 559.3 nCPM)
- ERFL: (cell type enhanced, 7.2 nCPM)
- FAM86B1: (cell type enhanced, 2.4 nCPM)
- LY75-CD302: (cell type enhanced, 4.8 nCPM)
- GSTM2: (cell type enhanced, 40.8 nCPM)
- BST2: (cell type enhanced, 309.6 nCPM)
- ZNF286A: (cell type enhanced, 2.4 nCPM)
- FOXG1: (cell type enhanced, 9.6 nCPM)
- FLG2: (cell type enhanced, 7.2 nCPM)
- SIX2: (cell type enhanced, 19.2 nCPM)
- C17orf78: (cell type enhanced, 2.4 nCPM)
- SOCS3: (cell type enhanced, 482.4 nCPM)
- RGS17: (cell type enhanced, 124.8 nCPM)
- C2CD4B: (cell type enhanced, 91.2 nCPM)
- KCNQ5: (cell type enhanced, 645.7 nCPM)
- ADRA1A: (cell type enhanced, 91.2 nCPM)
- PDGFC: (cell type enhanced, 364.8 nCPM)
- LGI2: (cell type enhanced, 7.2 nCPM)
- MC5R: (group enriched, 4.8 nCPM)
- RAB38: (cell type enhanced, 55.2 nCPM)
- GDNF: (cell type enhanced, 12.0 nCPM)
- NPIPB9: (cell type enhanced, 2.4 nCPM)
- KHDC1 (KH domain containing 1): (cell type enhanced, 64.8 nCPM)
- ZNF440 (zinc finger protein 440): (cell type enhanced, 112.8 nCPM)
- SLC39A3 (solute carrier family 39 member 3): (cell type enhanced, 2.4 nCPM)
- ANKRD6: (cell type enhanced, 187.2 nCPM)
- C20orf204: (cell type enhanced, 4.8 nCPM)
- KREMEN2: (cell type enhanced, 16.8 nCPM)
- TP63: (cell type enhanced, 254.4 nCPM)
- TSPAN18: (cell type enhanced, 74.4 nCPM)
- JAG2: (cell type enhanced, 26.4 nCPM)
- ZSCAN4: (cell type enhanced, 2.4 nCPM)
- OR51I2: (cell type enhanced, 2.4 nCPM)
- ADGRD2: (cell type enhanced, 55.2 nCPM)
- RBMS3: (cell type enhanced, 516.0 nCPM)
- CACNB4: (cell type enhanced, 285.6 nCPM)
- SLITRK6: (cell type enhanced, 28.8 nCPM)
- IRS4: (cell type enhanced, 28.8 nCPM)
- FN1: (cell type enhanced, 952.9 nCPM)
- FOXC1: (cell type enhanced, 108.0 nCPM)
- CYP1B1: (cell type enhanced, 148.8 nCPM)
- SYNPO2: (cell type enhanced, 463.2 nCPM)
- ELAC1: (cell type enhanced, 2.4 nCPM)
- FREM3: (cell type enhanced, 9.6 nCPM)
- CCL19: (cell type enhanced, 79.2 nCPM)
- CCDC194: (cell type enhanced, 12.0 nCPM)
- ZBED2: (cell type enhanced, 40.8 nCPM)
- MC1R: (cell type enhanced, 2.4 nCPM)
- HAP1: (cell type enhanced, 55.2 nCPM)
- IGFBP5: (cell type enhanced, 4066.0 nCPM)
- SCARA3: (cell type enhanced, 136.8 nCPM)
- SLIT3: (cell type enhanced, 348.0 nCPM)
- STOX1: (cell type enhanced, 81.6 nCPM)
- KRTAP19-3: (cell type enriched, 2.4 nCPM)
- CTSV: (cell type enhanced, 650.5 nCPM)
- ZNF816: (cell type enhanced, 7.2 nCPM)
- SIX4: (cell type enhanced, 43.2 nCPM)
- SULT1C4: (cell type enhanced, 31.2 nCPM)
- MAOA: (cell type enhanced, 355.2 nCPM)
- KRTAP5-11: (cell type enhanced, 2.4 nCPM)
- EYA1: (cell type enhanced, 1041.7 nCPM)
- OR3A3: (cell type enhanced, 2.4 nCPM)
- COL7A1 (collagen type VII alpha 1 chain): (cell type enhanced, 36.0 nCPM)
- ENPP3: (cell type enhanced, 189.6 nCPM)
- ENSG00000289809: (cell type enhanced, 55.2 nCPM)
- DSG4: (cell type enhanced, 7.2 nCPM)
- MEIS2: (cell type enhanced, 1202.5 nCPM)
- DKK2: (cell type enhanced, 69.6 nCPM)
- GSTT2B: (cell type enhanced, 2.4 nCPM)
- CYP4F8: (cell type enhanced, 2.4 nCPM)
- IL31RA: (cell type enhanced, 14.4 nCPM)
